Organism: Homo sapiens
Source: Human Phenotype Ontology gene annotations

Genes with this phenotype in their diseases (24):
- ATRX (ATRX chromatin remodeler): Cushing disease (ORPHA:96253, very rare)
- BRAF (B-Raf proto-oncogene, serine/threonine kinase): Cushing disease (ORPHA:96253, very rare)
- CDH23 (cadherin related 23): Cushing disease (ORPHA:96253, very rare)
- CPOX (coproporphyrinogen oxidase): hereditary coproporphyria (OMIM:121300)
- DGCR2 (DiGeorge syndrome critical region gene 2): velocardiofacial syndrome (OMIM:192430)
- DGCR6 (DiGeorge syndrome critical region gene 6): velocardiofacial syndrome (OMIM:192430)
- DGCR8 (DGCR8 microprocessor complex subunit): velocardiofacial syndrome (OMIM:192430)
- ECM1 (extracellular matrix protein 1): lipoid proteinosis (OMIM:247100)
- ESS2 (ess-2 spliceosome associated protein): velocardiofacial syndrome (OMIM:192430)
- FMO3 (flavin containing dimethylaniline monoxygenase 3): Severe primary trimethylaminuria (ORPHA:468726, occasional)
- HMBS (hydroxymethylbilane synthase): Acute intermittent porphyria (ORPHA:79276, occasional)
- IMPA1 (inositol monophosphatase 1): intellectual developmental disorder, autosomal recessive 59 (OMIM:617323, 6/9)
- NR3C1 (nuclear receptor subfamily 3 group C member 1): Cushing disease (ORPHA:96253, very rare)
- PLA2G6 (phospholipase A2 group VI): PLA2G6-related neurodegeneration, adult-onset (ORPHA:199351, occasional)
- PPOX (protoporphyrinogen oxidase): Variegate porphyria (ORPHA:79473, very rare)
- PRDM8 (PR/SET domain 8): early-onset Lafora body disease (OMIM:616640); PRDM8-related progressive myoclonus epilepsy (ORPHA:324290, very rare)
- SNCA (synuclein alpha): autosomal dominant Parkinson disease 4 (OMIM:605543)
- TBP (TATA-box binding protein): spinocerebellar ataxia type 17 (OMIM:607136)
- TBX1 (T-box transcription factor 1): velocardiofacial syndrome (OMIM:192430)
- TIMM8A (translocase of inner mitochondrial membrane 8A): Mohr-Tranebjaerg syndrome (ORPHA:52368, occasional)
- TP53 (tumor protein p53): Cushing disease (ORPHA:96253, very rare)
- USP48 (ubiquitin specific peptidase 48): Cushing disease (ORPHA:96253, very rare)
- USP8 (ubiquitin specific peptidase 8): Cushing disease (ORPHA:96253, very rare)
- VPS13A (vacuolar protein sorting 13 homolog A): Choreoacanthocytosis (ORPHA:2388, occasional)

Phenotype: Paranoia
The feeling and belief that one is being targeted or is a focus of negative or untoward actions, overt or covert, from others. The affected individual expresses a concern that people are in general against the individual and are engaging in subtle behaviors to make things difficult for them. The origins of such thinking may arise from real events and become amplified over time. Paranoia may also arise in the absence of any action or interaction between the person and their environment.
Identifier: HP:0011999
Parent terms: is a Cognitive distortion
